RNA modification
Candidozyma auris, Gene Ontology annotations

The covalent alteration of one or more nucleotides within an RNA molecule to produce an RNA molecule with a sequence that differs from that coded genetically.

Identifier: GO:0009451
Parent terms: is a RNA metabolic process; is a macromolecule modification
Child terms with annotated genes: rRNA modification (4); RNA methylation (15); pseudouridine synthesis (16); tRNA modification (25); base conversion or substitution editing (1); snRNA modification (2); RNA acetylation (1)
Aspect: biological process
Evidence codes: IEA electronic annotation

Genes annotated directly: acts upstream of or within, IEA (5):
- CJI97_001881
- CJI97_001547
- CJI97_002017
- CJI97_003899
- CJI97_004638

Further genes annotated to more specific terms (47):
- B9J08_000230
- B9J08_000428
- B9J08_000754
- B9J08_000898
- B9J08_000942
- B9J08_001358
- B9J08_001573
- B9J08_001598
- B9J08_001623
- B9J08_001879
- B9J08_001912
- B9J08_002145
- B9J08_002236
- B9J08_002316
- B9J08_002338
- B9J08_002474
- B9J08_002644
- B9J08_002943
- B9J08_003018
- B9J08_003327
- B9J08_003485
- B9J08_003745
- B9J08_003826
- B9J08_003890
- B9J08_003905
- B9J08_004251
- B9J08_004323
- B9J08_004814
- B9J08_005220
- B9J08_005305
- B9J08_005358
- B9J08_005365
- B9J08_005481
- B9J08_005488
- CJI97_000166
- CJI97_000352
- CJI97_001416
- CJI97_001712
- CJI97_001737
- CJI97_001859
- CJI97_002053
- CJI97_002618
- CJI97_003402
- CJI97_003428
- CJI97_004798
- CJI97_005389
- CJI97_005441
